GO term: helicase activity
Species: Dictyostelium discoideum
Database: Gene Ontology annotations
Description: Catalysis of the reaction: ATP + H2O = ADP + phosphate, to drive the unwinding of a DNA or RNA helix.
Identifier: GO:0004386
Synonyms: ATP-dependent helicase activity
Parent terms: is a nucleic acid conformation isomerase activity; is a catalytic activity, acting on a nucleic acid; is a ATP-dependent activity
Child terms with annotated genes: DNA helicase activity (35); RNA helicase activity (46); DNA/RNA helicase activity (1)
Aspect: molecular function
Evidence codes: IBA biological aspect of ancestor; IEA electronic annotation

Genes annotated directly: enables, IEA (22):
- DDB_G0290969 (hypothetical protein)
- DDB_G0288209 (T7-like mitochondrial DNA helicase)
- upf1 (regulator of nonsense transcripts 1)
- DDB_G0274777 (DEAD/DEAH box helicase domain-containing protein)
- DDB_G0268914 (hypothetical protein)
- mcm3 (MCM family protein)
- DDB_G0268660 (DNA2/NAM7 helicase family protein)
- DDB_G0272384 (ATP-dependent DNA helicase RecQ family protein)
- DDB_G0271732 (AN1-type zinc finger-containing protein)
- DDB_G0285243 (hypothetical protein)
- wrn (ATP-dependent DNA helicase RecQ family protein)
- repD (transcription factor IIH component)
- DDB_G0275375 (hypothetical protein)
- DDB_G0268662 (DNA2/NAM7 helicase family protein)
- BRIP1 (DEAD/DEAH box helicase)
- DDB_G0274399 (DNA2/NAM7 helicase family protein)
- DDB_G0274483 (hypothetical protein)
- DDB_G0278761 (NF-X1-type zinc finger-containing protein)
- DDB_G0289529 (hypothetical protein)
- DDB_G0268924 (hypothetical protein)
- aqr (hypothetical protein)
- blm (ATP-dependent DNA helicase RecQ family protein)

Genes annotated directly: enables, IBA (8):
- DDB_G0268212 (hypothetical protein)
- dhx15 (DEAD/DEAH box helicase)
- dhx37 (DEAD/DEAH box helicase)
- dhx9 (ATP-dependent RNA helicase)
- dhx57 (DEAD/DEAH box helicase)
- dhx35 (DEAD/DEAH box helicase)
- dhx16 (DEAD/DEAH box helicase)
- dhx33 (DEAD/DEAH box helicase)

Further genes annotated to more specific terms (64):
ascc3, ascc3l, DDB_G0268288, DDB_G0268430, DDB_G0269986, DDB_G0272158, DDB_G0273139, DDB_G0273611, DDB_G0274841, DDB_G0275633, DDB_G0277211, DDB_G0278249, DDB_G0278937, DDB_G0279107, DDB_G0280913, DDB_G0281925, DDB_G0284689, DDB_G0292010, DDB_G0292108, DDB_G0292914, DDB_G0293064, DDB_G0293212, ddx1, ddx10, ddx17,
ddx18, ddx20, ddx24, ddx27, ddx3, ddx31, ddx41, ddx42, ddx47, ddx49, ddx5, ddx51, ddx52, ddx55, ddx56, ddx6, dhx8, gins2, helA, helB1, helB2, helC, helD, ifdA, ku70,
ku80, mcm2, mcm4, mcm5, mcm6, mcm7, mcm8, mcm9, pif1, repB, rvb1, rvb2, tifA, uap56
